# positive regulation of gluconeogenesis (GO:0045722)

Organism: Homo sapiens
Source: miEAA, GO Annotations indirect mature

microRNAs (378):
hsa-let-7b-5p, hsa-let-7c-3p, hsa-let-7c-5p, hsa-miR-1-3p, hsa-miR-100-5p, hsa-miR-105-5p, hsa-miR-106b-3p, hsa-miR-107, hsa-miR-10b-3p, hsa-miR-1178-5p, hsa-miR-1182, hsa-miR-1183, hsa-miR-1200, hsa-miR-1202, hsa-miR-122-5p, hsa-miR-1225-3p, hsa-miR-1238-3p, hsa-miR-124-3p, hsa-miR-1251-5p, hsa-miR-1252-3p, hsa-miR-1253, hsa-miR-125a-5p, hsa-miR-125b-2-3p, hsa-miR-125b-5p, hsa-miR-126-3p,
hsa-miR-1264, hsa-miR-1267, hsa-miR-127-5p, hsa-miR-1271-5p, hsa-miR-1275, hsa-miR-1277-5p, hsa-miR-128-3p, hsa-miR-129-5p, hsa-miR-1304-3p, hsa-miR-1304-5p, hsa-miR-130a-3p, hsa-miR-130b-3p, hsa-miR-130b-5p, hsa-miR-132-3p, hsa-miR-132-5p, hsa-miR-1323, hsa-miR-133b, hsa-miR-135a-5p, hsa-miR-135b-5p, hsa-miR-138-5p, hsa-miR-142-5p, hsa-miR-143-5p, hsa-miR-1468-3p, hsa-miR-149-5p, hsa-miR-153-3p,
hsa-miR-155-3p, hsa-miR-155-5p, hsa-miR-15a-5p, hsa-miR-15b-5p, hsa-miR-181a-2-3p, hsa-miR-181a-5p, hsa-miR-181b-5p, hsa-miR-181c-5p, hsa-miR-182-5p, hsa-miR-1827, hsa-miR-183-5p, hsa-miR-186-3p, hsa-miR-186-5p, hsa-miR-190a-3p, hsa-miR-1910-3p, hsa-miR-192-5p, hsa-miR-193b-3p, hsa-miR-196a-5p, hsa-miR-199a-5p, hsa-miR-199b-5p, hsa-miR-19a-3p, hsa-miR-19b-3p, hsa-miR-200c-3p, hsa-miR-203a-3p, hsa-miR-204-5p,
hsa-miR-205-3p, hsa-miR-206, hsa-miR-21-5p, hsa-miR-210-3p, hsa-miR-215-3p, hsa-miR-215-5p, hsa-miR-216a-5p, hsa-miR-217-5p, hsa-miR-218-5p, hsa-miR-22-3p, hsa-miR-221-3p, hsa-miR-222-3p, hsa-miR-223-3p, hsa-miR-23a-3p, hsa-miR-23b-3p, hsa-miR-2467-3p, hsa-miR-2682-5p, hsa-miR-26a-5p, hsa-miR-26b-5p, hsa-miR-27a-3p, hsa-miR-27b-3p, hsa-miR-28-3p, hsa-miR-29c-3p, hsa-miR-30a-3p, hsa-miR-30a-5p,
hsa-miR-30b-5p, hsa-miR-30c-5p, hsa-miR-30d-3p, hsa-miR-30d-5p, hsa-miR-30e-3p, hsa-miR-30e-5p, hsa-miR-3123, hsa-miR-3124-3p, hsa-miR-3135b, hsa-miR-3173-3p, hsa-miR-3177-5p, hsa-miR-3189-5p, hsa-miR-3190-3p, hsa-miR-3194-3p, hsa-miR-32-3p, hsa-miR-3200-3p, hsa-miR-3201, hsa-miR-320a-3p, hsa-miR-324-5p, hsa-miR-329-3p, hsa-miR-331-3p, hsa-miR-335-5p, hsa-miR-339-3p, hsa-miR-34a-3p, hsa-miR-34a-5p,
hsa-miR-34b-5p, hsa-miR-34c-3p, hsa-miR-3606-5p, hsa-miR-3612, hsa-miR-3614-5p, hsa-miR-3616-3p, hsa-miR-362-3p, hsa-miR-3622b-5p, hsa-miR-3652, hsa-miR-3659, hsa-miR-3662, hsa-miR-367-5p, hsa-miR-3672, hsa-miR-3678-3p, hsa-miR-370-3p, hsa-miR-373-3p, hsa-miR-374b-3p, hsa-miR-376a-3p, hsa-miR-377-5p, hsa-miR-378a-5p, hsa-miR-3911, hsa-miR-3922-5p, hsa-miR-3925-5p, hsa-miR-3935, hsa-miR-3941,
hsa-miR-3942-3p, hsa-miR-3972, hsa-miR-3976, hsa-miR-421, hsa-miR-425-3p, hsa-miR-4252, hsa-miR-4253, hsa-miR-4257, hsa-miR-4282, hsa-miR-431-5p, hsa-miR-4311, hsa-miR-4323, hsa-miR-4324, hsa-miR-4328, hsa-miR-4330, hsa-miR-4423-5p, hsa-miR-4428, hsa-miR-4430, hsa-miR-4433a-3p, hsa-miR-4457, hsa-miR-4474-5p, hsa-miR-4476, hsa-miR-4477a, hsa-miR-4477b, hsa-miR-449a,
hsa-miR-449b-3p, hsa-miR-449b-5p, hsa-miR-449c-5p, hsa-miR-4501, hsa-miR-451a, hsa-miR-4524a-3p, hsa-miR-4524a-5p, hsa-miR-4524b-3p, hsa-miR-4524b-5p, hsa-miR-4525, hsa-miR-455-3p, hsa-miR-4658, hsa-miR-4659a-3p, hsa-miR-4659b-3p, hsa-miR-4665-5p, hsa-miR-4668-5p, hsa-miR-4695-5p, hsa-miR-4698, hsa-miR-4699-3p, hsa-miR-4717-5p, hsa-miR-4723-5p, hsa-miR-4733-5p, hsa-miR-4740-3p, hsa-miR-4742-3p, hsa-miR-4753-3p,
hsa-miR-4753-5p, hsa-miR-4755-3p, hsa-miR-4761-3p, hsa-miR-4768-3p, hsa-miR-4775, hsa-miR-4786-3p, hsa-miR-4789-3p, hsa-miR-4791, hsa-miR-485-3p, hsa-miR-485-5p, hsa-miR-486-5p, hsa-miR-487b-3p, hsa-miR-488-3p, hsa-miR-490-5p, hsa-miR-493-3p, hsa-miR-495-3p, hsa-miR-496, hsa-miR-499a-3p, hsa-miR-499b-3p, hsa-miR-5000-5p, hsa-miR-5006-5p, hsa-miR-5010-5p, hsa-miR-5011-5p, hsa-miR-504-3p, hsa-miR-507,
hsa-miR-508-3p, hsa-miR-510-3p, hsa-miR-513b-3p, hsa-miR-515-5p, hsa-miR-516a-3p, hsa-miR-516b-3p, hsa-miR-517-5p, hsa-miR-5186, hsa-miR-518d-5p, hsa-miR-518e-5p, hsa-miR-518f-5p, hsa-miR-5197-3p, hsa-miR-519a-5p, hsa-miR-519b-5p, hsa-miR-519c-5p, hsa-miR-519d-5p, hsa-miR-519e-5p, hsa-miR-520c-3p, hsa-miR-520c-5p, hsa-miR-520d-5p, hsa-miR-520g-3p, hsa-miR-520g-5p, hsa-miR-520h, hsa-miR-522-5p, hsa-miR-523-5p,
hsa-miR-524-5p, hsa-miR-526a-5p, hsa-miR-543, hsa-miR-544b, hsa-miR-548a-3p, hsa-miR-548a-5p, hsa-miR-548ab, hsa-miR-548ad-5p, hsa-miR-548ae-5p, hsa-miR-548aj-5p, hsa-miR-548ak, hsa-miR-548am-5p, hsa-miR-548ao-5p, hsa-miR-548ap-5p, hsa-miR-548aq-5p, hsa-miR-548ar-3p, hsa-miR-548ar-5p, hsa-miR-548as-5p, hsa-miR-548at-5p, hsa-miR-548au-5p, hsa-miR-548aw, hsa-miR-548ax, hsa-miR-548ay-5p, hsa-miR-548az-3p, hsa-miR-548b-5p,
hsa-miR-548bb-5p, hsa-miR-548c-5p, hsa-miR-548d-5p, hsa-miR-548e-3p, hsa-miR-548f-3p, hsa-miR-548f-5p, hsa-miR-548g-5p, hsa-miR-548h-5p, hsa-miR-548i, hsa-miR-548j-5p, hsa-miR-548n, hsa-miR-548o-3p, hsa-miR-548o-5p, hsa-miR-548w, hsa-miR-548x-5p, hsa-miR-548y, hsa-miR-557, hsa-miR-5582-3p, hsa-miR-5585-3p, hsa-miR-559, hsa-miR-561-3p, hsa-miR-562, hsa-miR-5681a, hsa-miR-5681b, hsa-miR-5688,
hsa-miR-5691, hsa-miR-5695, hsa-miR-5698, hsa-miR-574-5p, hsa-miR-577, hsa-miR-593-5p, hsa-miR-603, hsa-miR-606, hsa-miR-6083, hsa-miR-6086, hsa-miR-613, hsa-miR-6134, hsa-miR-625-5p, hsa-miR-630, hsa-miR-6499-3p, hsa-miR-650, hsa-miR-6500-3p, hsa-miR-6501-3p, hsa-miR-6501-5p, hsa-miR-651-3p, hsa-miR-6510-5p, hsa-miR-6511a-5p, hsa-miR-6516-5p, hsa-miR-665, hsa-miR-670-3p,
hsa-miR-6715a-3p, hsa-miR-6730-5p, hsa-miR-6735-5p, hsa-miR-6757-5p, hsa-miR-6758-5p, hsa-miR-6759-3p, hsa-miR-6765-5p, hsa-miR-6790-5p, hsa-miR-6792-5p, hsa-miR-6805-3p, hsa-miR-6807-5p, hsa-miR-6808-3p, hsa-miR-6808-5p, hsa-miR-6809-3p, hsa-miR-6833-5p, hsa-miR-6840-3p, hsa-miR-6845-3p, hsa-miR-6847-5p, hsa-miR-6856-5p, hsa-miR-6862-5p, hsa-miR-6864-3p, hsa-miR-6870-5p, hsa-miR-6875-3p, hsa-miR-6876-5p, hsa-miR-6891-5p,
hsa-miR-6893-5p, hsa-miR-6895-3p, hsa-miR-7-1-3p, hsa-miR-7-2-3p, hsa-miR-708-3p, hsa-miR-7111-5p, hsa-miR-7162-5p, hsa-miR-744-3p, hsa-miR-758-3p, hsa-miR-7843-3p, hsa-miR-7844-5p, hsa-miR-7853-5p, hsa-miR-7854-3p, hsa-miR-7973, hsa-miR-802, hsa-miR-8055, hsa-miR-8064, hsa-miR-8087, hsa-miR-8485, hsa-miR-9-3p, hsa-miR-9-5p, hsa-miR-92a-3p, hsa-miR-935, hsa-miR-940, hsa-miR-941,
hsa-miR-942-5p, hsa-miR-96-5p, hsa-miR-98-5p
